# RP11-124N14.4

Organism: Homo sapiens
Source: miEAA, NPInter mature

microRNAs (1):
- hsa-miR-106a-3p
